# prenyl diphosphate synthase activity

Organism: Homo sapiens
Source: Harmonizome dataset GO Molecular Function Annotations 2025
Set type: molecular function
Association: gene-molecular function associations from curated gene annotations
Measurement: association by literature curation

Genes (7):
- GGPS1 (geranylgeranyl diphosphate synthase 1)
- DHDDS (dehydrodolichyl diphosphate synthase subunit)
- NUS1 (NUS1 dehydrodolichyl diphosphate synthase subunit)
- PDSS1 (decaprenyl diphosphate synthase subunit 1)
- PDSS2 (decaprenyl diphosphate synthase subunit 2)
- FDPS (farnesyl diphosphate synthase)
- COX10 (cytochrome c oxidase assembly factor heme A:farnesyltransferase COX10)

Link: http://amigo.geneontology.org/amigo/term/GO:0120531
